Organism: Pseudomonas aeruginosa PAO1
Source: Gene Ontology annotations
Aspect: molecular function
Evidence codes: IEA electronic annotation

Genes annotated directly (2):
- PA0439: enables, IEA
- PA0440 (oxidoreductase): enables, IEA

GO term: dihydropyrimidine dehydrogenase (NAD+) activity
Catalysis of the reaction: a 5,6-dihydropyrimidine (5,6-dihydrouracil or 5,6-dihydrothymine) + NAD+ = a pyrimidine (uracil or thymine) + NADH + H+.
Identifier: GO:0004159
Parent terms: is a oxidoreductase activity, acting on the CH-CH group of donors, NAD or NADP as acceptor
